TG(22:4(7Z,10Z,13Z,16Z)/18:2(9Z,12Z)/22:5(7Z,10Z,13Z,16Z,19Z))
Homo sapiens, Harmonizome dataset HMDB Metabolites of Enzymes

Link: http://www.hmdb.ca/metabolites/HMDB54781
Set type: metabolite
Association: protein-metabolite associations by manual literature curation
Measurement: association by literature curation

Genes (34):
APOA1 APOA4 APOA5 APOB APOC3 APOE CD36 CEL CES1 CETP CPT1A CPT1B CPT2 DGAT1 DGAT2 LIPA LIPC LIPE LIPF LIPG LPL MGLL MOGAT1 MOGAT2 MOGAT3
MTTP P4HB PLB1 PNLIP PNLIPRP1 PNLIPRP2 PNPLA3 PNPLA4 SLC27A1
